GOBP_PROTEIN_LOCALIZATION_TO_MEMBRANE
Mus musculus, MSigDB 2026.2.Mm, GO biological process

protein localization to membrane

Exact source: GO:0072657

Members (534):
Lztfl1 Tm9sf4 Dchs1 Cyp46a1 Vti1b Ift80 Hps6 Hycc1 Snap23 Slc4a1 Ap3d1 Crhbp Ezr Sorbs2 Cplx1 Snx27 Pdzk1 Gabarap Ppfia1 Lamtor1 Itgb1 Olfm1 Pgap2 Mest Efcab7
Atp2b4 Pgrmc1 Tm9sf1 Dvl1 Errfi1 Gpr158 Shank3 Nrxn3 Chrdl1 Cpe Aldh7a1 Glrb Pid1 Tsc2 Cask Arl6 Tmem59 Rhbdf2 Gpc5 Tub Pak1 Ano1 S100a10 Grin2a Hectd1
Actr3 Ar Lrp4 Rhog Csk Cd53 Golga7 Stx1a Exoc7 Arl13a Flot1 Grik2 Mrap Zdhhc23 Itgb2l Grip1 Slc30a1 Wdr44 Etv5 Ap3b1 Shisa7 Thy1 Rftn1 Egfr Myo1f
Myadm Mfsd8 Bbs2 Bag4 Kcnip3 Frrs1l Lamc1 Tesc Nhlrc1 Cacnb3 Adam22 Tmbim1 Tm9sf3 Ypel4 Krt18 Tomm70a Rock2 Pkdcc Ap2b1 Trip11 Bbs1 Fyb1 Neto2 Nlgn1 Rapsn
Tgfb1 Dab2 Tm9sf2 Zmynd8 Zdhhc4 Macf1 Rab8a Cltc Arfrp1 Kcnb2 Ptn Map7 Umod Gnai1 Adam10 Frmd8 Ssh1 Flna Ager Picalm Sirt6 Exoc4 Gga1 Sptbn4 Tiam1
Stx3 Dlg2 Dsg1c Abi3 Rab13 Arl5b Nlgn2 Nup54 Pkp2 Ttc7b Dpp6 Nup155 Gga2 Cacna2d2 Gria2 Rab32 Pik3r2 Rab29 Sh3glb1 Acsl3 Nme7 Rab34 Pkp3 Lrrc15 Tnik
Trem2 Cdh1 Shisa6 Dennd4c Pigw Nrxn2 Pls1 Rangrf Adcy6 Atp2c1 Scarb2 Akt2 Ttc7 Rabep1 Rab6b Dbn1 Zfyve27 Lrrc4 Pdpk1 Itga4 Lrrc7 Arl13b Apoe Rab7 Mrap2
Efr3b Tpbg Stx11 Atp1b3 Sorl1 Vil1 Slitrk3 Tnf Jsrp1 Rilpl1 Nptxr Cnst Ldlrap1 Snap47 Adipoq Stx1b Tspan33 Arf1 Nmt2 Tmem150a Grip2 Hsp90b1 Gpc4 Bbip1 L1cam
Stac Tmem88 Gsn Rab8b Gphn Rab10 Ap4m1 Wnk3 Ramp2 Kalrn Wdr72 Ift122 Akap5 Rragc Zdhhc15 Kcnj11 Wnk1 Ephb2 Kif2c Hras Abca12 Mapk10 Optn Akt1 Erbb2
Kcnb1 Arf6 Ghsr Cav3 Pigr Stxbp1 Clec2i Phaf1 Lama5 Gpc1 Tmem147 Tmed2 Prkaca Tspan15 Cln3 Sesn2 Cd36 Lama1 Ssna1 Ramp1 Grm5 Ank3 Htr1a Bcl2l1 Ift20
Rab11a Tspan5 Csrp3 Sorbs1 Pex5 Mylk Pip5k1a Ehd2 Dpp10 Glra3 Dtnbp1 Sys1 Wdr19 Pacsin1 Kif5b Itgb7 Zdhhc3 Gas6 Ngdn Trarg1 Lhfpl4 Bsg Gpc6 Ehd3 Ppp2r5a
Pals1 Tspan14 Grin2b Arl5c Ppil2 Rdx Ccdc88a Sfn Slmap Lrrtm4 Gsk3b Prkaa1 Itga3 Musk Nherf1 Hycc2 Slc1a1 Tm9sf5 Zdhhc7 Dnaja3 Sytl2 Mmp14 Actb Nrxn1 Efr3a
Vamp4 Slc7a11 Rhoq Tnfaip6 Rock1 Stac2 Pex26 Lrp1 Cib1 Wdr24 Prph2 Pik3r1 Lrp6 Tmem108 Ptpn9 Vps26b Camk2b Cacnb2 Sqstm1 Camk2d Zdhhc22 Vamp3 Zdhhc2 Pex16 Dsg3
Mtch2 Ogt Appl1 Epm2a Atp2c2 Myo5a Ins2 Mesd Scn3b Grin1 Rilpl2 Lpar1 Epb41l3 Cnih3 Ppp1r9b Dlg3 Lyplal1 Duoxa1 Cacng7 Tnfrsf1a Itgal Prepl Golph3l Sptbn1 Cript
Ikbkb Arrb1 Git1 Actn2 Cacng3 Gripap1 Magi2 Agrn Itgb1bp1 Lamb1 Rab11fip2 Anxa2 Vps4a Wdr59 Iqsec2 Wnt3a Itgb2 Flot2 Cit Scrib Gpr179 Washc1 Lyn Atp1b1 Kat2a
Sh3pxd2b Numb Grik5 C2cd5 Inpp5k Epha3 Prkn Rer1 Jup Gga3 Amn Lgals3 Clasp2 Arl6ip5 Clip1 Crb3 Csnk2a1 Slc5a3 Clstn1 P2ry1 Mtch1 Nkd2 Prkg2 Blzf1 Nherf4
Rab31 Ift27 Ramp3 Fcho2 Pkp1 Vamp5 Gpc3 Fzd9 Camk2g Ank2 Arl3 C1ql2 Irgm2 Vps35 Sacm1l Olfm2 Exoc5 Hgs Kif13a Arhgef16 Wnk4 Rapgef4 Pacs2 Nbea Pex19
Pick1 Nherf2 Abhd17a F11r Capn3 Dag1 Gak Myo5b Epb41l1 Agr2 Vwc2 Ephb1 Rab38 Ank1 Madcam1 Commd1 Fermt2 Large1 Rac1 Camk2a Zdhhc12 Necab2 Reln Traf6 Dok7
Colq Rab6a Nsg1 Rack1 Fgf13 Prkcz Duoxa2 Pram1 Pik3ca Crkl Cacna1a Negr1 Erbb4 Lypd1 Nmt1 Lgi1 Clip3 Emp2 Smurf1 Dlg1 Nsf Gpc2 Fyb2 Arhgef9 Ehd1
Prkci Dsg1a Lgals9 Fcer1g Golga4 Ins1 Map2k1 Nptx2 Stx8 Epha2 Gper1 Cacng2 Cdk5 Stx7 Kcnip4 Zdhhc8 Sco1 Zdhhc5 Arhgap44 Skap1 Palm Gpsm2 Rap1a Dsg1b Neto1
Crk Prnp Grin2c Atp6ap1 Vamp8 Rraga Stac3 Rab26 Bloc1s6 Vamp2 Pex3 Stx4a Pacs1 Arl5a Syngap1 Plekhf1 Reep2 C1ql3 Ttc8 Cdh2 Cnpy4 Nptx1 Ehd4 Rab11fip3 Golph3
Dlg4 Lypla1 Scp2 Nfasc Ptch1 Cd81 Ap2m1 Grk2 Cd24a
